# Mitochondrial Diseases

Organism: Homo sapiens
Source: Comparative Toxicogenomics Database

Marker or mechanism genes (14):
- MAP1LC3B (microtubule associated protein 1 light chain 3 beta): PMID 30673822
- GSTP1 (glutathione S-transferase pi 1): PMID 30673822
- CAMK2A (calcium/calmodulin dependent protein kinase II alpha): PMID 30673822
- TP53 (tumor protein p53): PMID 30673822
- MGME1 (mitochondrial genome maintenance exonuclease 1): PMID 23313956
- SOD2 (superoxide dismutase 2): PMID 9917329
- ESR1 (estrogen receptor 1): PMID 30673822
- SCO1 (synthesis of cytochrome C oxidase 1): PMID 17182746
- MPV17 (mitochondrial inner membrane protein MPV17): PMID 18818194
- NUBPL (NUBP iron-sulfur cluster assembly factor, mitochondrial): PMID 20818383
- CASP8 (caspase 8): PMID 30673822
- POLG (DNA polymerase gamma, catalytic subunit): PMID 18716558
- CADM1 (cell adhesion molecule 1): PMID 30673822
- FOXRED1 (FAD dependent oxidoreductase domain containing 1): PMID 20818383

Therapeutic target genes (2):
- NOL3 (nucleolar protein 3): PMID 19139834
- NOS2 (nitric oxide synthase 2): PMID 16157314

Identifier: MESH:D028361
